Organism: Rattus norvegicus
Source: Rat Genome Database disease ontology annotations
Evidence codes: ISO sequence orthology; ISS sequence or structural similarity

Genes annotated directly (5):
- Egr2 (early growth response 2): ISO from OMIM; ISO from ClinVar PMID:17717711
- Gjb1 (gap junction protein, beta 1): ISO from ClinVar PMID:10737979
- Mpz (myelin protein zero): ISO from OMIM; ISO from ClinVar PMID:10071056; ISS from MouseDO
- Pmp22 (peripheral myelin protein 22): ISO from OMIM; ISO from ClinVar PMID:10078969; ISS from MouseDO
- Prx (periaxin): ISO from OMIM; ISO from ClinVar PMID:11133365

Disease: Charcot-Marie-Tooth disease type 3
A Charcot-Marie-Tooth disease that is characterized by motor and sensory peripheral neuropathies caused by demyelination.
Identifier: DOID:0050540
Synonyms: CMT3; Dejerine Sottas disease; Dejerine-Sottas hypertrophic neuropathy; Dejerine Sottas neuropathy; Dejerine-Sottas neuropathy, autosomal dominant; Dejerine Sottas syndrome
Parent terms: is a autosomal dominant disease; is a autosomal recessive disease; is a Charcot-Marie-Tooth disease
